Organism: Homo sapiens
Source: miEAA, miRTarBase mature

microRNAs (65):
hsa-miR-558 hsa-miR-6795-5p hsa-miR-20b-5p hsa-miR-7110-5p hsa-miR-20b-3p hsa-miR-4802-5p hsa-miR-4731-5p hsa-miR-3180 hsa-miR-6816-5p hsa-miR-4488 hsa-miR-6842-5p hsa-miR-4796-3p hsa-miR-8085 hsa-miR-375-3p hsa-miR-637 hsa-miR-4295 hsa-miR-6894-5p hsa-miR-133a-5p hsa-miR-7111-5p hsa-miR-6870-5p hsa-miR-519a-3p hsa-miR-218-5p hsa-miR-106a-5p hsa-miR-5698 hsa-miR-93-5p
hsa-miR-3137 hsa-miR-3180-3p hsa-miR-6752-5p hsa-miR-766-5p hsa-miR-6803-5p hsa-miR-20a-5p hsa-miR-148b-3p hsa-miR-3609 hsa-miR-3175 hsa-miR-148a-3p hsa-miR-548ah-5p hsa-miR-4723-5p hsa-miR-532-5p hsa-miR-6835-5p hsa-miR-7107-3p hsa-miR-6753-3p hsa-miR-130b-3p hsa-miR-615-5p hsa-miR-4490 hsa-miR-519b-3p hsa-miR-3160-3p hsa-miR-765 hsa-miR-526b-3p hsa-miR-5011-3p hsa-miR-130a-3p
hsa-miR-7154-3p hsa-miR-519d-3p hsa-miR-6805-5p hsa-miR-6751-5p hsa-miR-4697-5p hsa-miR-6887-5p hsa-miR-301a-3p hsa-miR-106b-5p hsa-miR-3196 hsa-miR-495-3p hsa-miR-4487 hsa-miR-519c-3p hsa-miR-1237-5p hsa-miR-17-5p hsa-miR-6731-5p

microRNA set: RUNX3
